4 iron, 4 sulfur cluster binding
Schizosaccharomyces pombe, Gene Ontology annotations

Binding to a 4 iron, 4 sulfur (4Fe-4S) cluster; this cluster consists of four iron atoms, with the inorganic sulfur atoms found between the irons and acting as bridging ligands.

Identifier: GO:0051539
Synonyms: 4 Fe 4 S cluster binding; 4 iron, 4 sulphur cluster binding; 4Fe-4S cluster binding; iron-sulfur cluster 4Fe-4S binding; iron-sulphur cluster 4Fe-4S binding; tetrairon tetrasulfide cluster binding
Parent terms: is a iron-sulfur cluster binding
Aspect: molecular function
Evidence codes: EXP inferred from experiment; IBA biological aspect of ancestor; IEA electronic annotation; ISM sequence model; ISO sequence orthology; ISS sequence or structural similarity

Genes annotated directly (9):
- exo5 (mitochondrial single stranded DNA specific 5'-3' exodeoxyribonuclease Exo5.2;single-strand DNA-specific 5'-3' exodeoxyribonuclease Exo5): enables, EXP PMID:31563844
- cir2 (electron transfer flavoprotein-ubiquinone oxidoreductase): enables, ISM
- aco2 (aconitase/ribosomal domain-containing protein): enables, IEA; IBA
- dph1 (diphthamide biosynthesis protein Dph1): enables, ISS
- isa2 (Fe-sulfur protein Isa2): enables, IBA
- nfu1 (NifU-like protein nfu1): enables, IBA
- nbp35 (Fe-sulfur cluster assembly ATPase Nbp35): enables, IEA; ISO
- aco1 (aconitate hydratase): enables, IEA; IBA
- dph2 (diphthamide biosynthesis protein): enables, ISS

Genes annotated directly: enables, IEA (7):
myh1, tyw1, lip5, leu2, SPOM_SPAC806.02C, SPOM_SPBC18E5.10, lys2
